Kinase: EPHA6 (EPH receptor A6)
Species: Homo sapiens
Database: KEA3, ARCHS4.coexp library
Content: genes co-expressed with the kinase across public RNA-seq samples

Co-expressed genes (299):
AADAT, AAK1, ABI2, ACSL6, ADAM22, ADAM32, ADCY1, ADCY2, ADD2, ADGRB3, ADGRL3, ADGRV1, AJAP1, AK5, AKAP11, AKAP5, AKAP6, AKT3, ALMS1, ANK2, ANK3, ANKS1B, ANO3, APC, AQP4,
ARHGAP20, ARHGAP21, ARHGAP32, ARHGAP35, ARHGAP5, ARHGEF12, ARHGEF9, ARNT2, ARPP21, ASB3, ASH1L, ASTN2, ATP2B2, ATP2B3, ATP8A1, ATP8A2, ATP9A, ATP9B, ATRNL1, BLOC1S6, BLTP1, BSN, BTBD8, CACNA1E, CACNA2D3,
CACNB4, CADM2, CALM1, CALN1, CAMK2A, CAMK4, CAMKV, CAMSAP2, CCDC144A, CCSAP, CDKL5, CDR1, CHD5, CHL1, CIT, CLASP2, CLCN4, CLVS2, CNKSR2, CNTN1, CREG2, CSMD1, CSMD3, CSRNP3, CTNNA2,
CTNND2, CYP46A1, DCLK1, DGKB, DGKH, DGKI, DIRAS2, DLG2, DLGAP1, DLGAP2, DNAJC6, DNM3, DOCK3, DOK6, DPP10, DRD1, DST, DYNC1H1, EML2, EPHA4, ERC2, EXOC6B, FAM135B, FAT3, FAXC,
FBXO15, FER, FOLH1, FREM3, FRK, FRMPD4, FRRS1L, FSIP2, FUT9, FZD3, GABRA2, GABRA4, GABRB2, GABRG1, GNAL, GPR158, GRIA1, GRIK2, GRIN2A, GRIN2B, GRM5, GUCY1A2, GXYLT1P3, HCN1, HECTD4,
HECW1, HERC1, HPCAL4, HS6ST3, HSPA12A, HYDIN2, IDS, INTU, KALRN, KCNA1, KCNA2, KCNA4, KCNAB1, KCNB1, KCNH1, KCNH5, KCNMA1, KCNQ3, KCNQ5, KCNS2, KCNV1, KCTD16, KIAA1328, KIAA1549L, KIDINS220,
KIF1A, KIF1B, KIF5A, KIF5C, LMBRD2, LMO3, LONRF2, LRP1B, LRRC7, LSAMP, MACF1, MAGI2, MAN1A2, MAP1A, MAP2, MAPK10, MEF2C, MIPOL1, MPDZ, MPPED1, MRTFB, MTURN, MYCBP2, MYO5A, MYO9A,
MYT1L, NALCN, NAP1L2, NAPB, NAV3, NBEA, NCAM2, NELL2, NETO1, NEXMIF, NF1, NLGN1, NMNAT2, NRCAM, NRSN1, NRXN1, NRXN3, NSFP1, NSG2, NTRK3, OPCML, OSTN, PAK3, PCDH9, PCLO,
PDE10A, PEG3, PEX5L, PHF24, PJA2, PLCB1, PLPPR4, PLXNA4, PNMA2, PNMA8A, PPFIA2, PPP1R9A, PPP2R2B, PPP2R2C, PPP3CA, PREPL, PREX2, PRKACB, PRKCB, PRUNE2, PSD3, PTPN5, PTPRD, PTPRT, RAB3C,
RAB6B, RALGAPA1, RANBP3L, RAPGEF4, RAPGEF5, RASGRF2, RBFOX1, REPS2, RGS7BP, RIMKLA, RIMS1, RIMS2, RIMS3, RPAP2, RUFY3, RYR2, RYR3, SATB2, SCN1A, SCN2A, SCN3A, SCN8A, SECISBP2L, SEPTIN3, SGIP1,
SGO1P1, SHC3, SLC1A2, SLC2A13, SLC4A10, SLC7A14, SLC8A1, SLC9A7, SNAP91, SPARCL1, SPTAN1, SPTBN1, SPTBN2, SPTBN4, ST8SIA3, STEAP2, STOX2, STXBP5L, SULT4A1, SV2B, SYN2, SYNE1, SYT1, SYT11, SYT16,
TANC2, TAOK1, TIGD1, TLN2, TMEM132B, TMEM178B, TMOD2, TRIM2, TTBK2, TUB, TULP4, UBR3, UNC13A, UNC13C, UNC80, WDFY3, WDR17, WDR7, ZBTB18, ZDBF2, ZFYVE9, ZNF365, ZNF483, ZNF91
